(+)-SK&F 10047 hydrochloride
Homo sapiens, Probes & Drugs

Targets (4):
- OPRD1 (opioid receptor delta 1): biochemical pActivity 8.26
- OPRK1 (opioid receptor kappa 1): biochemical pActivity 9.52
- OPRM1 (opioid receptor mu 1): biochemical pActivity 9.05
- SIGMAR1 (sigma receptor chaperone 1): biochemical pActivity 6.82
